ZNF710 (zinc finger protein 710)
Homo sapiens, TransmiR v3, ChIP-seq

Level 1: binding at a predicted promoter (33):
hsa-let-7e, hsa-mir-103a-2, hsa-mir-12136, hsa-mir-125a, hsa-mir-1284, hsa-mir-1302-10, hsa-mir-1302-3, hsa-mir-3128, hsa-mir-3145, hsa-mir-3680-2, hsa-mir-4437, hsa-mir-4485, hsa-mir-4503, hsa-mir-4640, hsa-mir-4726, hsa-mir-4728, hsa-mir-4734, hsa-mir-4779, hsa-mir-4785, hsa-mir-4793, hsa-mir-5093, hsa-mir-5188, hsa-mir-558, hsa-mir-564, hsa-mir-606,
hsa-mir-6724-3, hsa-mir-6744, hsa-mir-6772, hsa-mir-6775, hsa-mir-6859-2, hsa-mir-7-3, hsa-mir-885, hsa-mir-99b

Level 2: binding at a promoter supported by high-throughput data (34):
- hsa-mir-6859-3
- hsa-mir-4263
- hsa-mir-499a
- hsa-mir-4651
- hsa-mir-2909
- hsa-mir-6516
- hsa-mir-1236
- hsa-mir-1253
- hsa-mir-6862-2
- hsa-mir-762
- hsa-mir-4727
- hsa-mir-7705
- hsa-mir-548o-2
- hsa-mir-6866
- hsa-mir-3651
- hsa-mir-3680-1
- hsa-mir-4641
- hsa-mir-3115
- hsa-mir-1278
- hsa-mir-591
- hsa-mir-6812
- hsa-mir-1307
- hsa-mir-5089
- hsa-mir-3174
- hsa-mir-647
- hsa-mir-628
- hsa-mir-5094
- hsa-mir-6125
- hsa-mir-1914
- hsa-mir-765
- hsa-mir-5001
- hsa-mir-5009
- hsa-mir-1303
- hsa-mir-5091
